# FGF23 (fibroblast growth factor 23)

Organism: Homo sapiens
Source: TFLink, small- and large-scale evidence

Targets (1):
- CREB1 (cAMP responsive element binding protein 1)
